Gene list: PMC5596332-mmc3.xlsx-G E-Down-Unnamed 0
Species: Homo sapiens
Database: Enrichr library Rummagene signatures
Study: PMC5596332
Set type: gene sets mined from supplementary tables of open-access papers
Resource: https://rummagene.com/

Labelled down (34):
ACAT2, ACSL1, CLOCK, CSRP3, DHH, EGFLAM, EPHB6, HNF4A, KMT2D, LARGE1, LHX9, MLX, MLXIP, NR0B1, NR1H3, NR1H4, PLD2, POR, PPARA, PPARD, SLC51A, SLC51B, SNTB1, STARD3, STX12,
UGT2B10, UGT2B11, UGT2B15, UGT2B17, UGT2B28, UGT2B4, UGT2B7, USF1, VDR
